# cultured

Organism: Homo sapiens
Source: Harmonizome dataset GeneRIF Biological Term Annotations
Set type: biological term
Association: gene-biological term associations from literature-supported statements describing functions of genes
Measurement: association by literature curation

Genes (715):
RHAG, CCL28, ORAI1, KDR, CTTN, ICAM1, SELE, S100G, MIR21, UTS2, SSBP1, TRPV6, GPC1, HRAS, AMBP, IL23A, CAMKK2, DEFB4A, CYP2J2, IFT88, SCGB1D4, FGF7, ITGA6, DGKE, SUMO1,
ESR2, HMGB1, SHH, HTT, MIR128-2, ISL1, ATIC, LRRC4, SSTR3, CYP27B1, MYL12B, LTBP2, B4GALT1, LEPR, MAP3K5, MPZL1, NME1, LDLR, CASP7, GP6, MIR141, RCVRN, NGF, PPARA, EPS8,
IFT57, NDE1, PROC, FUT3, UBXN6, FUT4, NCR3, SERPINE1, TERC, LTBR, OPN1MW2, UMPS, GRAP, A2M, MIR939, CD80, SLC28A3, EGFR, PYY, UCP3, SELL, ID3, HNF1A, MUC5AC, ADAMTSL4,
IL10, DISC1, LRPAP1, TLR3, SMAD4, SLC22A3, HIF1A, PMP22, F11R, MECP2, TLR4, MIR17, UCP2, TGFB2, HGF, PTH1R, MMP1, POLR2A, HSPA5, BMP1, STIM1, GSTM1, PDE12, RLN2, ANG,
CEL, SNAI1, IL15, STK25, PTGS2, RHOA, PRSS1, PSEN1, CCL24, TIMM8A, WNT5A, ANGPT1, CHPT1, PPT1, CSNK2A1, ERLIN1, WNT3A, GPX1, THBS1, IL6, TERT, SOD3, CCL22, STK11, MBOAT4,
CD274, TJP1, LMLN, TP53, RPS6KA5, STAT6, ABCC1, SP3, MMP2, ADAM15, SLC2A4, BCAR1, DEFB1, IGF1, HSD11B1, KLF4, RNF14, MIR145, EXOC3L2, EPO, MAPK3, GDF11, TK1, EPOR, PTK2B,
MAPK1, COL2A1, NAMPT, PTMA, BEX3, TNFRSF11B, ACTA2, EIF4EBP1, CNPY2, ACAN, SLC2A12, CYP19A1, FXYD2, A4GALT, LMNA, SLC5A2, SLC6A4, SFRP1, MTDH, HSPA1A, RAB9A, TLR9, TGFBR2, DGUOK, PON2,
NES, CD44, ITGB4, TOP2B, TNFAIP3, TNF, CXCL1, PIM1, VCAN, SLC12A6, TET1, B3GNT1, CD24, HSD11B2, SLC9A2, ELN, MYD88, TYMP, FN1, GSTT1, NPHS1, ATP2B3, REM2, FABP5, SFTPB,
KRT18, BCL2L11, NFAT5, CALCRL, PABPN1, KLHDC1, GLA, TNC, PROK1, CYP2E1, SLC75A1, SLC3A2, MSN, PPARG, PNPLA2, SLPI, DDX6, SCO2, TRRAP, HRH1, PRNP, MC1R, PAX6, RBP1, MAPT,
HTR2B, PLG, RPS6KB1, CD63, GDNF, TGFB3, CAMP, LTA, BHLHE41, NR4A1, TGM3, LILRB3, JAG1, PTGER3, FABP1, ATRX, CXCL8, MTUS1, CLIC5, TCF7L2, NDEL1, AGT, MGP, SLC6A12, MTNR1B,
AKR1B1, BMP2, MCAM, RAPGEF3, LTB4R, TLR7, CALB1, PRKCA, CDKN2B, APOE, SRC, POU5F1, PIGR, GNAS, HSF1, BDKRB2, ITGA4, XBP1, IL4, ADM, ADD1, TOP2A, IL1B, CYBA, CSF2,
MMP14, F8, GSK3A, LAMA3, NTF4, SGSM2, CDH1, ECT2, HES6, TRPV4, TNFSF13B, IL7, PROX1, PXN, ARHGDIA, MMP9, FLT4, TAC3, PCBD1, TWIST1, NR3C1, SOX2, SGK1, TM4SF1, ERVW-2,
LTBP1, AKT1S1, S100A8, SIRT1, PODN, HBZ, SMAD3, CYBB, DMD, COMP, CRHR1, MAFA, HDC, CD1D, SLC7A5, TNFSF11, FGF2, APP, TNFRSF13C, APOA1, CD40, MLH1, KLF11, TXNRD1, FES,
BIN1, TGFB1, CYP24A1, SDHB, COCH, CFTR, ANGPT2, ABL1, NT5M, MAPK8, CALCA, STUB1, SCN1A, CDKN1C, RAMP2, TGM1, KMT2B, LGALS3, SNCA, BMP4, AFP, PDCD10, BDNF, BMP15, MAPK14,
MYC, PPARGC1A, CD86, HSP90B1, FAS, TRPV1, PRSS8, TK2, SPTBN1, OLR1, TLR5, EID2B, ENDOG, IL5RA, FMR1, VCP, RORC, UCN, CCS, ICAM4, GET3, ROCK1, ABCC2, COL1A2, LPA,
KCNJ14, ATP5IF1, GRIN2A, S100A10, PC, MMP10, BRAP, NPY, JUN, GCG, TRPA1, SPRN, GJA1, DDAH2, ATP2B1, BACE1, F2RL1, APC, TSC2, KLHDC2, CD1B, PTGER1, DEFB103A, ANKRD1, BCL2,
CXCL5, PDP1, SPARC, ANXA2, BAX, ANGPTL5, ADRB2, S100A9, MTOR, PROM1, NTRK2, PIK3CA, ELANE, BTK, PPP1R15A, ENAH, DIO2, ALB, GLP1R, FETUB, CAPN10, ABCG1, KIT, SORT1, LAMP1,
NUCLEOLIN, TNFRSF10B, NOS3, OPN1LW, ADSL, HLA-G, ZCCHC17, ATP2B2, HAND2, RHO, MIR20A, NOTCH1, MRTFA, CYP1A1, SOST, PPP1R3B, IGFBP7, SST, S1PR3, TNFRSF1A, INPPL1, IL13, IFNA1, TEK, HTR7,
FEZ1, CXCR3, CCL2, HCRT, BACE2, TGFB1I1, INSM1, AGTRAP, OCTN3, SSTR2, SIRT6, H2AX, TRIB3, STAT3, IL33R, PKHD1, MIR221, PROCR, SFTPA1, GADD45GIP1, VEGFA, PLAT, LILRB1, NOX4, S1PR1,
GH1, FSHR, UCN3, CACNA1C, MMP3, TP63, STIP1, SFTPD, CRP, STARD13, AQP3, MIR122, GRN, AKT2, PTGIS, TTC19, IRS1, ADRA2A, VTN, IGFBP4, INS, PRKAB1, IGF1R, EFEMP1, ATP2B4,
BAIAP2, TNFRSF14, TNFRSF1B, CASP3, ID1, HMGA1, TXN, SCAP, PLAU, SDC1, P2RX7, CXCR4, ADARB1, LGALS1, CASP6, ITGB1, HTR2C, FGFR2, ADIPOQ, IBTK, KITLG, DACH1, IRS2, SS18L1, TNIP1,
INHBA, DCK, BMP7, ERLIN2, IL17A, SLC4A7, GPHN, TNFSF10, MUC2, RELA, LDB3, TIAM2, ESRRA, GALNT13, PF4, FASLG, NOS1, GNLY, TTC21B, CXCL12, ARHGEF12, VCAM1, EGF, RPS6, AGER,
WWOX, PTX3, NFKB1, CGA, KLK6, ALOX15, FABP4, HDAC2, OPN1SW, PTGER2, PRKN, DUSP1, CXCR1, HSPB1, SLC30A10, RAMP1, OSGIN1, SLC29A4, DRD2, REV3L, PPIA, CRH, ABCB11, AHNAK, CD36,
NFE2L2, ITGA5, SP1, SRD5A1, ESR1, CCR7, UGT1A1, ERVW-1, CYP17A1, ESRRG, PDGFA, CRHR2, FOS, DAPK3, SLC9A3, CD34, ABCB5, OXTR, MDM2, LHCGR, P2RY12, MYH11, NOS2, TLR2, ICOSLG,
PIBF1, IL18, RAPGEF4, TNFSF14, FLG, SLC29A1, SFTPC, COBLL1, ENPP1, CAV1, FOXO1, PDGFB, GDF9, SERPINH1, ANXA5, KLRK1, TIMP1, SLC9A1, GNAI2, SMAD7, VEGFC, LILRB4, ABCA1, NOTCH3, HES1,
KCNH2, MTNR1A, LTF, CACNA1H, ABI1, NR0B2, LIF, CCN2, ITGA2, COMT, PTHLH, FLT1, NOTCH2, RHOD, ING1, HMOX1, CXCL10, TSG101, LTB4R2, ANK3, IGFBP1, IFNG, PGR, PRKAA1, MAGI3,
SPA17, GRIN2D, GBP1, FBLN1, SYK, SCARB1, SLC16A1, NCR1, TMPRSS5, CST3, CD1A, TEAD1, IGF2, SOD1, IL3, CEBPA, ATF7IP, CD1C, SPINK5, DNM2, CSNK2B, EDN1, HOXA10, CTNNB1, IFNB1,
PTEN, SLC5A7, ADRB3, GRIP1, TRPV5, PIK3CG, APOBEC3C, AKT1, LEP, FGF21, NANOG, OSM, IGF2BP1, DNM1, RETN, PEPD, AIM2, NCSTN, LCAT, PLCG1, SLCO1B3, RPE65, CLCA1, RB1, ESRRB,
CDH2, IL5, SOCS1, FST, CDH5, GNL3, SLC40A1, NHERF1, FCGR2B, PARP1, PCNA, GRIN1, INSIG1, SLC25A6, NPPB
